# folic acid-containing compound biosynthetic process

Organism: Arabidopsis thaliana
Source: Gene Ontology annotations
Aspect: biological process
Evidence codes: IBA biological aspect of ancestor; IEA electronic annotation

The chemical reactions and pathways resulting in the formation of folic acid and its derivatives.

Genes annotated directly (2):
- GLA1 (Folylpolyglutamate synthetase family protein): involved in, IEA; IBA
- 5-FCL (5-formyltetrahydrofolate cycloligase): involved in, IBA

Genes annotated directly: involved in, IEA (6):
AT1G69190, AT4G30000, DFB, DFC, DFD, emb1997

Further genes annotated to more specific terms (23):
- ADCL (D-aminoacid aminotransferase-like PLP-dependent enzymes superfamily protein)
- AT2G20830 (folic acid binding / transferase)
- AT2G21550 (Bifunctional dihydrofolate reductase/thymidylate synthase)
- AT2G38660 (Amino acid dehydrogenase family protein)
- AT3G07270 (GTP cyclohydrolase I)
- AT3G12290 (Amino acid dehydrogenase family protein)
- AT4G00600 (Amino acid dehydrogenase family protein)
- EDA36 (Pyridoxal phosphate (PLP)-dependent transferases superfamily protein)
- EMB3127 (Amino acid dehydrogenase family protein)
- FOLB1 (Dihydroneopterin aldolase)
- FOLB2 (Dihydroneopterin aldolase)
- FOLB3 (Dihydroneopterin aldolase)
- MTHFR1 (methylenetetrahydrofolate reductase 1)
- MTHFR2 (methylenetetrahydrofolate reductase 2)
- SHM1 (serine transhydroxymethyltransferase 1)
- SHM2 (serine hydroxymethyltransferase 2)
- SHM3 (serine hydroxymethyltransferase 3)
- SHM4 (serine hydroxymethyltransferase 4)
- SHM6 (serine hydroxymethyltransferase 6)
- SHM7 (serine hydroxymethyltransferase 7)
- THFS (10-formyltetrahydrofolate synthetase)
- THY-1 (thymidylate synthase 1)
- THY-2 (thymidylate synthase 2)

Identifier: GO:0009396
Synonyms: folate and derivative biosynthesis; folate and derivative biosynthetic process; folate-containing compound biosynthesis; folate-containing compound biosynthetic process; folic acid and derivative biosynthesis; folic acid and derivative biosynthetic process
Parent terms: is a folic acid-containing compound metabolic process; is a modified amino acid biosynthetic process; is a pteridine-containing compound biosynthetic process
Child terms with annotated genes: dihydrofolate biosynthetic process (1); tetrahydrofolate biosynthetic process (28); folic acid biosynthetic process (3); tetrahydrofolylpolyglutamate biosynthetic process (4)
